Organism: Homo sapiens
Source: Human Reference Atlas ASCT+B tables
Organ: allen brain
References: https://doi.org/10.64898/2025.12.15.694526

Gene markers (3):
NR2E1, QRFPR, WNT5A

Cell type: STR SST-ADARB2 GABA, allen brain
Located in: striatum
